Organism: Homo sapiens
Source: Harmonizome dataset Phosphosite Textmining Biological Term Annotations
Set type: biological term
Association: protein-biological term associations by occurrence of biological term in abstracts of publications describing phosphosite on protein
Measurement: association by text-mining

Genes (360):
ACACA, ACACB, ADCY3, ADCY8, ADD1, ADD2, ADRA2A, AHCYL1, AHR, AKT1, ALOX5, ANXA1, ANXA2, ANXA7, AQP5, ARPP21, ASIC1, ATF1, ATF2, ATP1A1, ATP2A2, ATP2B2, ATP2B4, ATP4A, BAD,
BCKDHA, BCL10, BRSK1, BTK, C1R, C2CD5, C3AR1, C5AR2, CABP1, CABP4, CACNA1B, CACNA1C, CACNA1D, CACNA1H, CACNB1, CACNB2, CACNG2, CADPS, CALD1, CALM1, CAMK1, CAMK2A, CAMK2B, CAMK2D, CAMK2G,
CAMK4, CAMKK1, CAMKK2, CANX, CASQ1, CASQ2, CASR, CAV1, CCR2, CCR5, CD3G, CD44, CD6, CDC25C, CDH2, CDK1, CDK2, CDK5, CDK5R1, CDK9, CDKN1B, CFL1, CHRM4, CITED1, CLCN3,
CPEB1, CREB1, CREM, CRTC1, CSF2RB, CSNK1E, CTNNB1, CTTN, CUL5, CXCR2, CYSLTR1, DAPK1, DDI2, DGKA, DGKG, DLG1, DLG4, DLGAP1, DLX3, DNM1, DNM1L, DPYSL2, DRD3, DSTN, EEF2,
EEF2K, EGFR, EIF4G3, EIF6, ELK1, ENPP3, EP300, ERBB2, ETS1, ETS2, ETV1, EWSR1, EZR, F9, FBXO43, FGFR1, FLNA, FLT1, FOXO3, FXYD1, FYN, G6PD, GAB1, GABBR1, GABBR2,
GABRB3, GABRG2, GHR, GIT1, GJA1, GJB1, GNA11, GNAI2, GPHN, GPM6A, GRIA1, GRIA2, GRIA4, GRIK5, GRIN1, GRIN2A, GRIN2B, GRK1, GRK2, GRK7, GRM1, GRM5, GSK3A, GSK3B, H3-3B,
HCLS1, HCN2, HDAC5, HMGCR, HNRNPL, HSPB6, HTR1A, IBTK, ILK, INSR, IQGAP1, IRAK1, IRS1, ITGB1, ITPR1, ITPR2, ITPR3, JAK2, JPH2, JUN, KCNA2, KCNA4, KCND3, KCNIP3, KCNJ11,
KCNK10, KCNK18, KCNMA1, KCNN4, KCNQ4, KDR, KRAS, KSR2, LAT, LCK, LCP1, LCP2, LIME1, LIPE, LMTK1, LRP4, LRRC7, MAP2K1, MAPK1, MAPK14, MAPK3, MAPRE3, MAPT, MARCKS, MBP,
MCM3, MCU, MELK, MET, MSN, MTOR, MYBPC3, MYL12B, MYL2, MYL7, MYL9, MYLK, MYLK2, MYO6, NCOR2, NEFL, NEUROD1, NFKBIB, NME2, NMT1, NOS1, NOS3, NPHS1, NSF, NTRK2,
NUMB, NUMBL, OPRD1, OPRM1, ORAI1, PACSIN1, PDC, PDE5A, PDPK1, PECAM1, PGAP3, PIK3CG, PIP5K1C, PKD2, PKLR, PLA2G4A, PLA2G6, PLAU, PLCB3, PLCG1, PLCG2, PLN, PPP1R12A, PPP1R14A, PPP1R14B,
PPP1R1A, PPP1R1B, PPP1R9B, PPP2CA, PPP3CA, PRKAA1, PRKAA2, PRKACA, PRKCA, PRKCB, PRKCD, PRKCI, PRKCZ, PRKD1, PSMC5, PTEN, PTK2, PTK2B, PTPN11, PTPN5, PTPRA, PXN, RACK1, RAG1, RASGRF1,
RASGRP2, RB1, RCAN1, RDX, REM1, RGS4, RGS5, RGS9, RHOA, RIMS1, RPH3A, RPS19, RPS6, RPS6KA1, RPS6KA5, RPS6KB1, RRAD, RYR1, RYR2, S100A11, S100A9, SCG5, SCN5A, SF3B1, SHC1,
SIK2, SLC12A3, SLC12A5, SLC24A2, SLC6A3, SLC8A1, SLC9A1, SLC9A3, SLN, SMAD2, SNAP23, SNAP25, SNPH, SPHK1, SPR, SPTAN1, SRC, SRF, SRI, STAT1, STAT3, STIM1, STK11, STK38, STMN1,
STX1A, STXBP1, STXBP5, SYK, SYN1, SYNGAP1, SYT1, SYT12, SYT2, SYT4, TBC1D4, TBXA2R, TH, TNNI3, TNNT2, TOP2A, TPD52, TPM1, TRPC3, TRPC4, TRPC6, TRPM4, TRPM7, TRPV1, TRPV4,
TRPV5, TRPV6, VASP, VAV1, VIM, WASF1, WEE2, WNK1, WNK4, ZAP70

Gene list: ca2+
carbonic anhydrase II. The protein encoded by this gene is one of several isozymes of carbonic anhydrase, which catalyzes reversible hydration of carbon dioxide. Defects in this enzyme are associated with osteopetrosis and renal tubular acidosis. Two transcript variants encoding different isoforms have been found for this gene. [provided by RefSeq, Jun 2014] (NCBI Entrez Gene Database, 760)
